Organism: Saccharomyces cerevisiae S288C
Source: Gene Ontology annotations
Aspect: biological process
Evidence codes: IBA biological aspect of ancestor

Genes annotated directly (1):
- HST4 (NAD-dependent histone deacetylase HST4): involved in, IBA

GO term: pericentric heterochromatin formation
The compaction of chromatin located adjacent to the CENP-A rich centromere 'central core' and characterized by methylation of histone H3K9, into heterochromatin, resulting in the repression of transcription at pericentric DNA.
Identifier: GO:0031508
Synonyms: centromere chromatin silencing; centromeric heterochromatin biosynthesis; centromeric heterochromatin formation; centromeric silencing; chromatin silencing at centromere; heterochromatic silencing at centromere
Parent terms: is a constitutive heterochromatin formation
